PMC10081388-media-2.xlsx-ST12-Unnamed 7 KLF6
Homo sapiens, Enrichr library Rummagene transcription factors

Study: PMC10081388
Set type: gene sets mined from supplementary tables of open-access papers
Resource: https://rummagene.com/

Genes (39):
ABHD12, ARFRP1, ASIC2, BTRC, CDC42BPA, CDHR4, CHRNA2, CHRNA3, CHRNA4, CHRNB2, DBH, DRD2, ELOVL3, EPHX2, FAM163B, FAM168A, FBRS, FTO, GALNT10, GBX2, IHO1, ITIH3, KDM4A, KIF26A, LSAMP,
MTMR2, NCAM1, PCM1, PDE4B, PHACTR4, PHF21A, RANBP17, SEMA6D, SLC4A8, SPATS2, STMN4, SYT17, TENM2, ZBTB20
